Organism: Homo sapiens
Source: Harmonizome dataset Pathway Commons Protein-Protein Interactions
Set type: interacting protein
Association: protein-protein associations from low-throughput or high-throughput protein-protein interaction data
Measurement: association by data aggregation

Genes (1):
KIFBP

Gene set: DPEP1
dipeptidase 1 (renal). The protein encoded by this gene is a kidney membrane enzyme involved in the metabolism of glutathione and other similar proteins by dipeptide hydrolysis. The encoded protein is known to regulate leukotriene activity by catalyzing the conversion of leukotriene D4 to leukotriene E4. This protein uses zinc as a cofactor and acts as a disulfide-linked homodimer. Two transcript variants encoding the same protein have been found for this gene. [provided by RefSeq, Jan 2012] (NCBI Entrez Gene Database, 1800)
Link: http://www.ncbi.nlm.nih.gov/gene/1800
